Organism: Homo sapiens
Source: Harmonizome dataset GO Biological Process Annotations 2023
Set type: biological process
Association: gene-biological process associations from curated gene annotations
Measurement: association by literature curation

Genes (7):
- ABI3 (ABI family member 3)
- ARHGAP24 (Rho GTPase activating protein 24)
- EVL (Enah/Vasp-like)
- KANK1 (KN motif and ankyrin repeat domains 1)
- PFN2 (profilin 2)
- TACSTD2 (tumor associated calcium signal transducer 2)
- UXT (ubiquitously expressed prefoldin like chaperone)

Gene set: negative regulation of ruffle assembly
Any process that stops, prevents or reduces the frequency, rate or extent of ruffle assembly. (Gene Ontology, GO_1900028)
Link: http://amigo.geneontology.org/amigo/term/GO_1900028
